Kinase: PAK4 (p21 (RAC1) activated kinase 4)
Organism: Homo sapiens
Source: KEA3, NetworKIN library
Content: substrates predicted by NetworKIN

Predicted substrates (78):
- AKT1 (AKT serine/threonine kinase 1)
- ARHGAP17 (Rho GTPase activating protein 17)
- ARHGDIA (Rho GDP dissociation inhibitor alpha)
- ARHGEF12 (Rho guanine nucleotide exchange factor 12)
- ARHGEF6 (Rac/Cdc42 guanine nucleotide exchange factor 6)
- ARHGEF7 (Rho guanine nucleotide exchange factor 7)
- BAIAP2 (BAR/IMD domain containing adaptor protein 2)
- BRAF (B-Raf proto-oncogene, serine/threonine kinase)
- CASP3 (caspase 3)
- CDC42EP1 (CDC42 effector protein 1)
- CDC42EP3 (CDC42 effector protein 3)
- CDC42EP4 (CDC42 effector protein 4)
- CFL2 (cofilin 2)
- CORO1B (coronin 1B)
- CTNNA1 (catenin alpha 1)
- CTNNB1 (catenin beta 1)
- ECT2 (epithelial cell transforming 2)
- FES (FES proto-oncogene, tyrosine kinase)
- FGD1 (FYVE, RhoGEF and PH domain containing 1)
- FLNA (filamin A)
- GNG12 (G protein subunit gamma 12)
- GRB2 (growth factor receptor bound protein 2)
- ILK (integrin linked kinase)
- IQGAP2 (IQ motif containing GTPase activating protein 2)
- ITGAV (integrin subunit alpha V)
- ITGB3BP (integrin subunit beta 3 binding protein)
- ITSN1 (intersectin 1)
- LARP1 (La ribonucleoprotein 1, translational regulator)
- LIMK1 (LIM domain kinase 1)
- MAP2K1 (mitogen-activated protein kinase kinase 1)
- MAP2K2 (mitogen-activated protein kinase kinase 2)
- MAP2K4 (mitogen-activated protein kinase kinase 4)
- MAP2K7 (mitogen-activated protein kinase kinase 7)
- MAP3K11 (mitogen-activated protein kinase kinase kinase 11)
- MAPKAP1 (MAPK associated protein 1)
- MYLK (myosin light chain kinase)
- MYLK2 (myosin light chain kinase 2)
- NCK1 (NCK adaptor protein 1)
- NEK9 (NIMA related kinase 9)
- NUMB (NUMB endocytic adaptor protein)
- OCLN (occludin)
- PAK2 (p21 (RAC1) activated kinase 2)
- PAK4 (p21 (RAC1) activated kinase 4)
- PAK5 (p21 (RAC1) activated kinase 5)
- PALS1 (protein associated with LIN7 1, MAGUK p55 family member)
- PARD3 (par-3 family cell polarity regulator)
- PARD6A (par-6 family cell polarity regulator alpha)
- PARD6B (par-6 family cell polarity regulator beta)
- PIK3R1 (phosphoinositide-3-kinase regulatory subunit 1)
- PKD1 (polycystin 1, transient receptor potential channel interacting)
- PLD1 (phospholipase D1)
- PLXNA4 (plexin A4)
- PRKCE (protein kinase C epsilon)
- PRKCI (protein kinase C iota)
- PRKCZ (protein kinase C zeta)
- PRKD1 (protein kinase D1)
- PTPN14 (protein tyrosine phosphatase non-receptor type 14)
- PXN (paxillin)
- RAF1 (Raf-1 proto-oncogene, serine/threonine kinase)
- RANGAP1 (Ran GTPase activating protein 1)
- RHOA (ras homolog family member A)
- RHOB (ras homolog family member B)
- SLC20A1 (solute carrier family 20 member 1)
- SP1 (Sp1 transcription factor)
- SPP1 (secreted phosphoprotein 1)
- SRC (SRC proto-oncogene, non-receptor tyrosine kinase)
- SRGAP1 (SLIT-ROBO Rho GTPase activating protein 1)
- SSH1 (slingshot protein phosphatase 1)
- SSH2 (slingshot protein phosphatase 2)
- SSH3 (slingshot protein phosphatase 3)
- TBC1D4 (TBC1 domain family member 4)
- TIAM1 (TIAM Rac1 associated GEF 1)
- VCAN (versican)
- VPS13D (vacuolar protein sorting 13 homolog D)
- VTN (vitronectin)
- YES1 (YES proto-oncogene 1, Src family tyrosine kinase)
- YWHAB (tyrosine 3-monooxygenase/tryptophan 5-monooxygenase activation protein beta)
- YWHAZ (tyrosine 3-monooxygenase/tryptophan 5-monooxygenase activation protein zeta)
